# familial hemiplegic migraine 3

Organism: Rattus norvegicus
Source: Alliance of Genome Resources disease annotations
Evidence codes: IEA electronic annotation

A familial hemiplegic migraine that has material basis in heterozygous mutation in SCN1A on 2q24.3.

Associated genes (1):
- Scn1a (sodium voltage-gated channel alpha subunit 1): implicated via orthology, IEA based on SCN1A (Hsa)

Identifier: DOID:0111183
Synonyms: familial hemiplegic migraine, type 3; FHM3; MHP3
Parent terms: is a familial hemiplegic migraine
